# nuclear body

Organism: Macaca mulatta
Source: Gene Ontology annotations
Aspect: cellular component
Further genes annotated only to more specific terms: 431
Evidence codes: IBA biological aspect of ancestor; IEA electronic annotation

Membraneless organelle present in the nucleoplasm and usually visible by confocal microscopy.

Genes annotated directly (5):
- SRRT (serrate, RNA effector molecule): is active in, IBA
- TP53 (tumor protein p53): colocalizes with, IEA
- PQBP1 (polyglutamine binding protein 1): is active in, IBA
- MSANTD1 (Myb/SANT DNA binding domain containing 1): is active in, IBA
- MDM2 (MDM2 proto-oncogene): colocalizes with, IEA

Genes annotated directly: located in, IEA (272):
ABL1, ABRAXAS1, ACD, AFF4, AGL, AHCTF1, AIRE, AMER1, APBB3, APOL6, ARIH1, ARNT, ASH1L, ATF7IP, ATMIN, ATRX, BANP, BCL11A, BECN1, BNC2, BRCA1, CALML6, CBX4, CBX6, CCAR2,
CCNDBP1, CCNL1, CDKN1A, CDT1, CELF3, CENPB, CENPC, CENPI, CENPO, CENPT, CGAS, CHAMP1, CLIC3, CLK2, COMMD3, CREBBP, CREBRF, CRTC1, CSTF2, DAZAP2, DBF4, DCLRE1B, DDX20, DGCR8, DHX9,
DRG1, DSN1, DTX1, EAF1, EHMT1, EIF4E, ELF2, ELF4, ELL, EPC1, ERCC4, ERCC6, ESRP1, EXO1, EYA1, F6TMI7, F7A2P7, FBXL3, FLI1, FLYWCH1, FOXC2, FOXF2, GATA4, GEMIN2, GEMIN4,
GEMIN5, GEMIN6, GFI1, GLIS1, GNL3, GSDMA, GTF2B, GTF3C6, H1-0, HDLBP, HELB, HIF1A, HIPK2, HIPK3, HIVEP1, HMBOX1, HOXA10, HOXA4, HOXB7, HOXC10, HR, ICE1, ICE2, IGHMBP2, IKZF4,
INAVA, INCENP, INO80, INO80B, INTS12, INTS13, INTS7, ISX, JPT1, KCTD13, KDM5A, KIF18B, KLHDC2, KNL1, L3MBTL1, LOC114675039, LOC708538, LOC716070, LSG1, LSM11, MAML2, MAU2, MCIDAS, MDC1, MED19,
MED7, MESD, METTL3, MKNK2, MTDH, MYO1C, NAA15, NCOA2, NCOR2, NELFA, NELFCD, NELFE, NFATC1, NMNAT1, NOCT, NOP10, NPAT, NR1D1, NSMCE2, NUDT21, NUFIP2, NUP98, OGFOD2, PAPOLG, PARG,
PARP1, PARP11, PARP3, PBX1, PCNP, PHC1, PIAS4, PIR, PLAG1, PLAGL1, PLXDC2, PML, PNMA8A, POLE2, POLR3G, PPARA, PPME1, PPP1R10, PPP2R3C, PPWD1, PRDM15, PRDM16, PRDM5, PRDM8, PRPF40B,
PSMA1, PSMB7, PTK6, PTPN23, RAD18, RAD50, RAD9A, RALBP1, RANBP9, RAPGEF5, RERE, REXO1, RGS10, RGS14, RING1, RNF112, RNF168, RNF169, RNF2, RNF34, RNF4, RORC, RPA2, SAFB2, SAP18,
SATB1, SBF1, SCAF11, SCRT1, SENP2, SETBP1, SF1, SH3BP5, SIM2, SKI, SLTM, SMAD6, SMCHD1, SMN1, SMNDC1, SNRPA1, SP100, SPAG5, SRCAP, SRPK1, STAG1, STAP1, STAT4, STK4, SUDS3,
SUGP2, SUGT1, SUMO3, SUZ12, SYMPK, TCF20, TCF7L2, TDP2, TELO2, TERF1, TERF2, THRB, TINF2, TKT, TLE2, TONSL, TOPBP1, TP53BP1, TPP2, TRIM22, TRIP4, UBE2I, UBE2M, UBE2O, UBN1,
UBOX5, USP15, USP7, VIRMA, WRAP53, WWTR1, XPA, XRRA1, YARS1, YY1, YY1AP1, ZBTB1, ZBTB16, ZBTB4, ZC3H8, ZFHX3, ZIC2, ZNF174, ZNF239, ZNF350, ZNF470, ZNF778

Genes annotated directly: is active in, IBA | located in, IEA (6):
- BABAM1 (BRISC and BRCA1 A complex member 1)
- LSM10 (LSM10, U7 small nuclear RNA associated)
- RMI1 (RecQ mediated genome instability 1)
- SNAPC2 (small nuclear RNA activating complex polypeptide 2)
- UIMC1 (ubiquitin interaction motif containing 1)
- ZWINT (ZW10 interacting kinetochore protein)

Identifier: GO:0016604
Parent terms: is a intracellular membraneless organelle; part of nucleoplasm
Child terms with annotated genes: PML body (85); interchromatin granule (2); cleavage body (2); Gemini of Cajal bodies (10); nuclear ribonucleoprotein granule (413)
